hsa-miR-3654
Homo sapiens, Harmonizome dataset TargetScan Predicted Conserved microRNA Targets

Link: http://www.targetscan.org/cgi-bin/targetscan/vert_70/targetscan.cgi?mirg=hsa-miR-3654
Set type: microRNA
Association: target gene-microRNA associations predicted using conserved miRNA seed sequences
Measurement: association by computational motif search

Genes (138):
- CPEB3 (cytoplasmic polyadenylation element binding protein 3)
- HDAC4 (histone deacetylase 4)
- RAB29 (RAB29, member RAS oncogene family)
- ACBD5 (acyl-CoA binding domain containing 5)
- RIT1 (Ras like without CAAX 1)
- HNRNPH1 (heterogeneous nuclear ribonucleoprotein H1)
- GPT2 (glutamic--pyruvic transaminase 2)
- MED26 (mediator complex subunit 26)
- ATG12 (autophagy related 12)
- JAG1 (jagged canonical Notch ligand 1)
- SPEG (striated muscle enriched protein kinase)
- GPKOW (G-patch domain and KOW motifs)
- CAND1 (cullin associated and neddylation dissociated 1)
- KSR1 (kinase suppressor of ras 1)
- ABAT (4-aminobutyrate aminotransferase)
- OTX1 (orthodenticle homeobox 1)
- ORMDL2 (ORMDL sphingolipid biosynthesis regulator 2)
- SKP1 (S-phase kinase associated protein 1)
- TFAP2B (transcription factor AP-2 beta)
- NPAS4 (neuronal PAS domain protein 4)
- MSL2 (MSL complex subunit 2)
- SLC71A1 (solute carrier family 71 member 1)
- SRSF10 (serine and arginine rich splicing factor 10)
- CLOCK (clock circadian regulator)
- SCHIP1 (schwannomin interacting protein 1)
- IQCJ-SCHIP1 (IQCJ-SCHIP1 readthrough)
- CLK4 (CDC like kinase 4)
- TUBB (tubulin beta class I)
- DSCAM (DS cell adhesion molecule)
- PTEN (phosphatase and tensin homolog)
- USP34 (ubiquitin specific peptidase 34)
- TMEM86A (transmembrane protein 86A)
- ITSN1 (intersectin 1)
- SHROOM2 (shroom family member 2)
- AMMECR1L (AMMECR1 like)
- SLC38A1 (solute carrier family 38 member 1)
- ZNF638 (zinc finger protein 638)
- MUL1 (mitochondrial E3 ubiquitin protein ligase 1)
- ZMYND11 (zinc finger MYND-type containing 11)
- AP2M1 (adaptor related protein complex 2 subunit mu 1)
- SRSF2 (serine and arginine rich splicing factor 2)
- FAM8A1 (family with sequence similarity 8 member A1)
- GABRA3 (gamma-aminobutyric acid type A receptor subunit alpha3)
- FRS2 (fibroblast growth factor receptor substrate 2)
- SOX6 (SRY-box transcription factor 6)
- PHC3 (polyhomeotic homolog 3)
- BCAS1 (brain enriched myelin associated protein 1)
- GPM6B (glycoprotein M6B)
- FRMD4A (FERM domain containing 4A)
- DAZAP2 (DAZ associated protein 2)
- CNOT2 (CCR4-NOT transcription complex subunit 2)
- DYRK1A (dual specificity tyrosine phosphorylation regulated kinase 1A)
- TLK2 (tousled like kinase 2)
- AEBP2 (AE binding protein 2)
- TNS3 (tensin 3)
- ZEB2 (zinc finger E-box binding homeobox 2)
- PAPOLG (poly(A) polymerase gamma)
- RAB11A (RAB11A, member RAS oncogene family)
- NF2 (NF2, moesin-ezrin-radixin like (MERLIN) tumor suppressor)
- EPOP (elongin BC and polycomb repressive complex 2 associated protein)
- EIF2S1 (eukaryotic translation initiation factor 2 subunit alpha)
- VAT1L (vesicle amine transport 1 like)
- MTSS2 (MTSS I-BAR domain containing 2)
- SMARCA2 (SWI/SNF related BAF chromatin remodeling complex subunit ATPase 2)
- ADD2 (adducin 2)
- CECR2 (CECR2 histone acetyl-lysine reader)
- EEF1A2 (eukaryotic translation elongation factor 1 alpha 2)
- H3-3B (H3.3 histone B)
- RASGRF1 (Ras protein specific guanine nucleotide releasing factor 1)
- APPBP2 (amyloid beta precursor protein binding protein 2)
- CNKSR2 (connector enhancer of kinase suppressor of Ras 2)
- NSFL1C (NSFL1 cofactor)
- KAT7 (lysine acetyltransferase 7)
- SUMO2 (small ubiquitin like modifier 2)
- ABL1 (ABL proto-oncogene 1, non-receptor tyrosine kinase)
- TXLNG (taxilin gamma)
- YBX2 (Y-box binding protein 2)
- GATA2 (GATA binding protein 2)
- ATXN1 (ataxin 1)
- PTMA (prothymosin alpha)
- AMFR (autocrine motility factor receptor)
- HAPSTR1 (HUWE1 associated protein modifying stress responses)
- SCD (stearoyl-CoA desaturase)
- SGIP1 (SH3GL interacting endocytic adaptor 1)
- UBE2Z (ubiquitin conjugating enzyme E2 Z)
- ACSL5 (acyl-CoA synthetase long chain family member 5)
- CORO1C (coronin 1C)
- VAMP4 (vesicle associated membrane protein 4)
- SP8 (Sp8 transcription factor)
- SIDT2 (SID1 transmembrane family member 2)
- STX11 (syntaxin 11)
- PHF21B (PHD finger protein 21B)
- RAP1B (RAP1B, member of RAS oncogene family)
- BEND4 (BEN domain containing 4)
- NAP1L1 (nucleosome assembly protein 1 like 1)
- PPP1R10 (protein phosphatase 1 regulatory subunit 10)
- SUZ12 (SUZ12 polycomb repressive complex 2 subunit)
- RBFOX1 (RNA binding fox-1 homolog 1)
- AGFG1 (ArfGAP with FG repeats 1)
- IGF1R (insulin like growth factor 1 receptor)
- YWHAG (tyrosine 3-monooxygenase/tryptophan 5-monooxygenase activation protein gamma)
- FOXJ2 (forkhead box J2)
- JADE2 (jade family PHD finger 2)
- SAMD4A (sterile alpha motif domain containing 4A)
- E2F2 (E2F transcription factor 2)
- KPNA6 (karyopherin subunit alpha 6)
- INPP5A (inositol polyphosphate-5-phosphatase A)
- ATP1B4 (ATPase Na+/K+ transporting family member beta 4)
- NUFIP2 (nuclear FMR1 interacting protein 2)
- WWP2 (WW domain containing E3 ubiquitin protein ligase 2)
- NCOA3 (nuclear receptor coactivator 3)
- MARK4 (microtubule affinity regulating kinase 4)
- HELZ (helicase with zinc finger)
- NFASC (neurofascin)
- BCL2 (BCL2 apoptosis regulator)
- ZNF385A (zinc finger protein 385A)
- STAG2 (STAG2 cohesin complex component)
- DRC4 (dynein regulatory complex subunit 4)
- SP3 (Sp3 transcription factor)
- KRI1 (KRI1 homolog)
- DNAJC6 (DnaJ heat shock protein family (Hsp40) member C6)
- TAFA5 (TAFA chemokine like family member 5)
- KDM5A (lysine demethylase 5A)
- NUS1 (NUS1 dehydrodolichyl diphosphate synthase subunit)
- EYA3 (EYA transcriptional coactivator and phosphatase 3)
- TTC9 (tetratricopeptide repeat domain 9)
- FCHSD1 (FCH and double SH3 domains 1)
- KLHL18 (kelch like family member 18)
- NFIB (nuclear factor I B)
- TENT4B (terminal nucleotidyltransferase 4B)
- TFRC (transferrin receptor)
- MCTP2 (multiple C2 and transmembrane domain containing 2)
- PCDH11Y (protocadherin 11 Y-linked)
- BNC2 (basonuclin zinc finger protein 2)
- MEX3A (mex-3 RNA binding family member A)
- SBK1 (SH3 domain binding kinase 1)
- SPRY4 (sprouty RTK signaling antagonist 4)
- KPNA1 (karyopherin subunit alpha 1)
